mitochondrial large ribosomal subunit (GO:0005762)
Homo sapiens, miEAA, GO Annotations indirect mature

microRNAs (616):
hsa-let-7a-3p hsa-let-7a-5p hsa-let-7b-3p hsa-let-7b-5p hsa-let-7c-5p hsa-let-7d-5p hsa-let-7e-5p hsa-let-7f-1-3p hsa-let-7f-2-3p hsa-let-7f-5p hsa-let-7g-5p hsa-let-7i-5p hsa-miR-1-3p hsa-miR-100-3p hsa-miR-101-3p hsa-miR-103a-3p hsa-miR-106a-3p hsa-miR-107 hsa-miR-1178-3p hsa-miR-1178-5p hsa-miR-1180-5p hsa-miR-1185-1-3p hsa-miR-1185-2-3p hsa-miR-1193 hsa-miR-1200
hsa-miR-1207-5p hsa-miR-122-5p hsa-miR-1224-3p hsa-miR-1225-5p hsa-miR-1226-5p hsa-miR-1228-3p hsa-miR-1229-3p hsa-miR-1234-3p hsa-miR-1237-5p hsa-miR-1238-5p hsa-miR-124-3p hsa-miR-124-5p hsa-miR-1243 hsa-miR-1245a hsa-miR-1247-3p hsa-miR-1252-3p hsa-miR-1253 hsa-miR-1255a hsa-miR-1255b-5p hsa-miR-125a-5p hsa-miR-125b-2-3p hsa-miR-126-5p hsa-miR-1260a hsa-miR-1260b hsa-miR-1265
hsa-miR-1270 hsa-miR-1272 hsa-miR-1273h-5p hsa-miR-1276 hsa-miR-1277-5p hsa-miR-1278 hsa-miR-128-3p hsa-miR-129-5p hsa-miR-1294 hsa-miR-1301-3p hsa-miR-1304-3p hsa-miR-1305 hsa-miR-1306-5p hsa-miR-1307-3p hsa-miR-130a-3p hsa-miR-130b-3p hsa-miR-135b-3p hsa-miR-139-3p hsa-miR-141-5p hsa-miR-142-5p hsa-miR-143-5p hsa-miR-146a-5p hsa-miR-146b-5p hsa-miR-147a hsa-miR-148a-3p
hsa-miR-148b-3p hsa-miR-149-3p hsa-miR-149-5p hsa-miR-150-5p hsa-miR-153-5p hsa-miR-155-5p hsa-miR-15a-5p hsa-miR-15b-5p hsa-miR-16-2-3p hsa-miR-16-5p hsa-miR-17-3p hsa-miR-17-5p hsa-miR-181a-5p hsa-miR-181b-5p hsa-miR-181c-5p hsa-miR-181d-5p hsa-miR-1827 hsa-miR-185-5p hsa-miR-186-3p hsa-miR-186-5p hsa-miR-188-3p hsa-miR-188-5p hsa-miR-18a-3p hsa-miR-18a-5p hsa-miR-18b-5p
hsa-miR-1908-5p hsa-miR-190a-3p hsa-miR-1910-3p hsa-miR-1910-5p hsa-miR-1913 hsa-miR-192-5p hsa-miR-193b-3p hsa-miR-195-3p hsa-miR-195-5p hsa-miR-196a-5p hsa-miR-19a-3p hsa-miR-19b-3p hsa-miR-202-3p hsa-miR-203b-3p hsa-miR-205-5p hsa-miR-20a-5p hsa-miR-211-3p hsa-miR-2110 hsa-miR-2115-5p hsa-miR-212-5p hsa-miR-215-5p hsa-miR-216a-5p hsa-miR-218-5p hsa-miR-219a-1-3p hsa-miR-223-3p
hsa-miR-2276-3p hsa-miR-2355-5p hsa-miR-2392 hsa-miR-24-3p hsa-miR-2681-3p hsa-miR-2682-5p hsa-miR-26a-5p hsa-miR-26b-5p hsa-miR-2861 hsa-miR-301a-3p hsa-miR-301b-3p hsa-miR-302c-5p hsa-miR-3064-5p hsa-miR-3065-3p hsa-miR-3074-5p hsa-miR-30a-5p hsa-miR-30b-3p hsa-miR-30c-1-3p hsa-miR-30c-2-3p hsa-miR-30c-5p hsa-miR-3123 hsa-miR-3125 hsa-miR-3126-3p hsa-miR-3140-5p hsa-miR-3141
hsa-miR-3143 hsa-miR-3144-3p hsa-miR-3145-5p hsa-miR-3156-3p hsa-miR-3157-3p hsa-miR-3158-3p hsa-miR-3165 hsa-miR-3174 hsa-miR-3180 hsa-miR-3180-3p hsa-miR-3190-5p hsa-miR-3192-5p hsa-miR-3196 hsa-miR-3198 hsa-miR-3199 hsa-miR-32-3p hsa-miR-32-5p hsa-miR-3200-3p hsa-miR-3202 hsa-miR-320a-3p hsa-miR-324-3p hsa-miR-324-5p hsa-miR-328-5p hsa-miR-329-3p hsa-miR-335-3p
hsa-miR-335-5p hsa-miR-338-3p hsa-miR-33a-5p hsa-miR-340-3p hsa-miR-340-5p hsa-miR-34a-3p hsa-miR-34b-5p hsa-miR-3605-5p hsa-miR-361-3p hsa-miR-3612 hsa-miR-3617-3p hsa-miR-3618 hsa-miR-362-3p hsa-miR-3622a-3p hsa-miR-3622b-5p hsa-miR-363-5p hsa-miR-3649 hsa-miR-3650 hsa-miR-3654 hsa-miR-365a-5p hsa-miR-365b-5p hsa-miR-3662 hsa-miR-3664-3p hsa-miR-3665 hsa-miR-3666
hsa-miR-3672 hsa-miR-3675-5p hsa-miR-3689a-3p hsa-miR-3689b-3p hsa-miR-3689c hsa-miR-3689d hsa-miR-3691-3p hsa-miR-3691-5p hsa-miR-370-3p hsa-miR-3714 hsa-miR-374a-5p hsa-miR-374b-5p hsa-miR-374c-5p hsa-miR-376a-3p hsa-miR-376b-3p hsa-miR-377-5p hsa-miR-378a-3p hsa-miR-383-3p hsa-miR-3907 hsa-miR-3910 hsa-miR-3911 hsa-miR-3916 hsa-miR-3920 hsa-miR-3926 hsa-miR-3929
hsa-miR-3934-3p hsa-miR-3941 hsa-miR-3944-5p hsa-miR-3973 hsa-miR-3978 hsa-miR-421 hsa-miR-423-3p hsa-miR-423-5p hsa-miR-4252 hsa-miR-4261 hsa-miR-4262 hsa-miR-4263 hsa-miR-4266 hsa-miR-4271 hsa-miR-4274 hsa-miR-4282 hsa-miR-4284 hsa-miR-4286 hsa-miR-4289 hsa-miR-4295 hsa-miR-4301 hsa-miR-4306 hsa-miR-4309 hsa-miR-4311 hsa-miR-4316
hsa-miR-432-3p hsa-miR-432-5p hsa-miR-4321 hsa-miR-4324 hsa-miR-4328 hsa-miR-4423-3p hsa-miR-4427 hsa-miR-4433a-3p hsa-miR-4436b-5p hsa-miR-4438 hsa-miR-4446-3p hsa-miR-4456 hsa-miR-4458 hsa-miR-4464 hsa-miR-4474-3p hsa-miR-4477a hsa-miR-4478 hsa-miR-4481 hsa-miR-4485-5p hsa-miR-4488 hsa-miR-4493 hsa-miR-4496 hsa-miR-449c-5p hsa-miR-4500 hsa-miR-450b-5p
hsa-miR-4519 hsa-miR-452-3p hsa-miR-452-5p hsa-miR-4524a-3p hsa-miR-4530 hsa-miR-4531 hsa-miR-4533 hsa-miR-4536-3p hsa-miR-4536-5p hsa-miR-4537 hsa-miR-454-3p hsa-miR-455-3p hsa-miR-4638-5p hsa-miR-4639-3p hsa-miR-4644 hsa-miR-4645-5p hsa-miR-4649-3p hsa-miR-4652-3p hsa-miR-4666a-5p hsa-miR-4673 hsa-miR-4676-3p hsa-miR-4677-3p hsa-miR-4679 hsa-miR-4680-5p hsa-miR-4695-5p
hsa-miR-4697-5p hsa-miR-4698 hsa-miR-4699-3p hsa-miR-4706 hsa-miR-4707-3p hsa-miR-4708-5p hsa-miR-4716-3p hsa-miR-4722-3p hsa-miR-4722-5p hsa-miR-4724-5p hsa-miR-4725-3p hsa-miR-4726-3p hsa-miR-4728-5p hsa-miR-4729 hsa-miR-4731-3p hsa-miR-4731-5p hsa-miR-4735-3p hsa-miR-4735-5p hsa-miR-4736 hsa-miR-4738-3p hsa-miR-4742-5p hsa-miR-4743-3p hsa-miR-4745-5p hsa-miR-4748 hsa-miR-4749-5p
hsa-miR-4751 hsa-miR-4755-3p hsa-miR-4757-5p hsa-miR-4758-5p hsa-miR-4760-5p hsa-miR-4763-3p hsa-miR-4764-3p hsa-miR-4766-5p hsa-miR-4768-3p hsa-miR-4769-3p hsa-miR-4775 hsa-miR-4779 hsa-miR-4780 hsa-miR-4781-5p hsa-miR-4784 hsa-miR-4789-5p hsa-miR-4794 hsa-miR-4796-3p hsa-miR-4797-5p hsa-miR-4801 hsa-miR-4803 hsa-miR-484 hsa-miR-485-5p hsa-miR-486-3p hsa-miR-488-3p
hsa-miR-491-5p hsa-miR-495-3p hsa-miR-499b-5p hsa-miR-5002-3p hsa-miR-5004-3p hsa-miR-5007-5p hsa-miR-500b-3p hsa-miR-5011-5p hsa-miR-503-5p hsa-miR-504-3p hsa-miR-506-3p hsa-miR-5093 hsa-miR-510-3p hsa-miR-514a-3p hsa-miR-514b-3p hsa-miR-518a-5p hsa-miR-518d-5p hsa-miR-518e-5p hsa-miR-518f-5p hsa-miR-5190 hsa-miR-5192 hsa-miR-5196-3p hsa-miR-519a-5p hsa-miR-519b-5p hsa-miR-519c-5p
hsa-miR-520c-5p hsa-miR-520d-5p hsa-miR-520g-3p hsa-miR-520g-5p hsa-miR-520h hsa-miR-522-5p hsa-miR-523-5p hsa-miR-524-5p hsa-miR-526a-5p hsa-miR-526b-5p hsa-miR-527 hsa-miR-541-3p hsa-miR-544b hsa-miR-545-5p hsa-miR-548ag hsa-miR-548ai hsa-miR-548at-5p hsa-miR-548av-5p hsa-miR-548aw hsa-miR-548ba hsa-miR-548k hsa-miR-548n hsa-miR-548s hsa-miR-549a-3p hsa-miR-555
hsa-miR-556-3p hsa-miR-5580-3p hsa-miR-5586-3p hsa-miR-5589-3p hsa-miR-5589-5p hsa-miR-5590-3p hsa-miR-561-3p hsa-miR-5681a hsa-miR-5688 hsa-miR-5690 hsa-miR-5692a hsa-miR-5693 hsa-miR-5695 hsa-miR-5696 hsa-miR-5698 hsa-miR-570-3p hsa-miR-570-5p hsa-miR-571 hsa-miR-576-5p hsa-miR-577 hsa-miR-580-3p hsa-miR-583 hsa-miR-590-3p hsa-miR-603 hsa-miR-605-3p
hsa-miR-607 hsa-miR-6072 hsa-miR-6074 hsa-miR-6075 hsa-miR-6077 hsa-miR-6086 hsa-miR-6126 hsa-miR-6134 hsa-miR-615-3p hsa-miR-617 hsa-miR-619-5p hsa-miR-620 hsa-miR-623 hsa-miR-625-3p hsa-miR-625-5p hsa-miR-640 hsa-miR-642a-3p hsa-miR-642b-3p hsa-miR-644a hsa-miR-649 hsa-miR-6499-3p hsa-miR-650 hsa-miR-6504-3p hsa-miR-6504-5p hsa-miR-6506-5p
hsa-miR-6507-3p hsa-miR-6508-5p hsa-miR-651-3p hsa-miR-651-5p hsa-miR-6511a-3p hsa-miR-6511a-5p hsa-miR-6511b-3p hsa-miR-6512-3p hsa-miR-6513-3p hsa-miR-6516-5p hsa-miR-652-3p hsa-miR-652-5p hsa-miR-653-5p hsa-miR-654-5p hsa-miR-655-3p hsa-miR-657 hsa-miR-660-3p hsa-miR-663a hsa-miR-663b hsa-miR-664a-5p hsa-miR-665 hsa-miR-670-3p hsa-miR-6716-5p hsa-miR-6720-5p hsa-miR-6721-5p
hsa-miR-6722-5p hsa-miR-6727-3p hsa-miR-6729-3p hsa-miR-6731-5p hsa-miR-6734-5p hsa-miR-6735-3p hsa-miR-6736-3p hsa-miR-6741-3p hsa-miR-6743-5p hsa-miR-6744-3p hsa-miR-6744-5p hsa-miR-6745 hsa-miR-6746-5p hsa-miR-6747-3p hsa-miR-6758-3p hsa-miR-6758-5p hsa-miR-6759-3p hsa-miR-6765-3p hsa-miR-6767-3p hsa-miR-6769a-5p hsa-miR-6769b-5p hsa-miR-6770-5p hsa-miR-6771-5p hsa-miR-6773-3p hsa-miR-6777-3p
hsa-miR-6777-5p hsa-miR-6778-3p hsa-miR-6779-5p hsa-miR-6780a-5p hsa-miR-6780b-3p hsa-miR-6780b-5p hsa-miR-6784-3p hsa-miR-6785-5p hsa-miR-6787-3p hsa-miR-6787-5p hsa-miR-6788-5p hsa-miR-6791-3p hsa-miR-6793-3p hsa-miR-6794-5p hsa-miR-6799-5p hsa-miR-6802-3p hsa-miR-6804-5p hsa-miR-6806-5p hsa-miR-6807-5p hsa-miR-6808-3p hsa-miR-6808-5p hsa-miR-6809-5p hsa-miR-6811-3p hsa-miR-6813-3p hsa-miR-6816-5p
hsa-miR-6817-5p hsa-miR-6825-5p hsa-miR-6829-3p hsa-miR-6829-5p hsa-miR-6834-5p hsa-miR-6841-5p hsa-miR-6843-3p hsa-miR-6848-3p hsa-miR-6849-3p hsa-miR-6851-5p hsa-miR-6856-5p hsa-miR-6859-3p hsa-miR-6859-5p hsa-miR-6861-5p hsa-miR-6862-3p hsa-miR-6864-3p hsa-miR-6866-3p hsa-miR-6866-5p hsa-miR-6868-3p hsa-miR-6869-5p hsa-miR-6870-3p hsa-miR-6871-5p hsa-miR-6878-3p hsa-miR-6878-5p hsa-miR-6880-5p
hsa-miR-6881-3p hsa-miR-6882-5p hsa-miR-6883-5p hsa-miR-6884-5p hsa-miR-6885-5p hsa-miR-6886-3p hsa-miR-6888-3p hsa-miR-6889-5p hsa-miR-6890-3p hsa-miR-6891-3p hsa-miR-6892-5p hsa-miR-6893-3p hsa-miR-6893-5p hsa-miR-6894-5p hsa-miR-7-5p hsa-miR-7106-5p hsa-miR-7107-5p hsa-miR-7108-5p hsa-miR-711 hsa-miR-7114-3p hsa-miR-7150 hsa-miR-7151-3p hsa-miR-7152-5p hsa-miR-7153-5p hsa-miR-7158-3p
hsa-miR-7160-5p hsa-miR-744-5p hsa-miR-761 hsa-miR-765 hsa-miR-766-5p hsa-miR-7847-3p hsa-miR-7854-3p hsa-miR-7973 hsa-miR-8052 hsa-miR-8054 hsa-miR-8055 hsa-miR-8061 hsa-miR-8063 hsa-miR-8067 hsa-miR-8071 hsa-miR-8075 hsa-miR-8079 hsa-miR-8085 hsa-miR-8485 hsa-miR-873-5p hsa-miR-874-3p hsa-miR-875-3p hsa-miR-875-5p hsa-miR-877-3p hsa-miR-877-5p
hsa-miR-888-5p hsa-miR-891a-3p hsa-miR-892c-3p hsa-miR-92a-2-5p hsa-miR-92a-3p hsa-miR-92b-3p hsa-miR-92b-5p hsa-miR-93-3p hsa-miR-935 hsa-miR-938 hsa-miR-940 hsa-miR-941 hsa-miR-944 hsa-miR-95-5p hsa-miR-98-3p hsa-miR-98-5p
